GO term: inositol-1,3,4-trisphosphate 1-phosphatase activity
Species: Candidozyma auris
Database: Gene Ontology annotations
Description: Catalysis of the reaction: D-myo-inositol 1,3,4-trisphosphate + H2O = myo-inositol 3,4-bisphosphate + phosphate.
Identifier: GO:0052829
Parent terms: is a inositol trisphosphate phosphatase activity
Aspect: molecular function
Evidence codes: IEA electronic annotation

Genes annotated directly (1):
- B9J08_001798: enables, IEA
